Organism: Homo sapiens
Source: Enrichr library GO Biological Process 2026
Set type: genes annotated to a Gene Ontology biological process
Resource: http://www.geneontology.org/

Genes (9):
IL10, ICAM1, CD55, IL11, CFH, CR1L, MAPK8, TGFB2, CD59

Set: Regulation of Cell Killing (GO:0031341)
